# rfx1

Organism: Homo sapiens
Source: Harmonizome dataset GeneRIF Biological Term Annotations
Set type: biological term
Association: gene-biological term associations from literature-supported statements describing functions of genes
Measurement: association by literature curation

regulatory factor X, 1 (influences HLA class II expression). This gene is a member of the regulatory factor X gene family, which encodes transcription factors that contain a highly-conserved winged helix DNA binding domain. The protein encoded by this gene is structurally related to regulatory factors X2, X3, X4, and X5. It is a transcriptional activator that can bind DNA as a monomer or as a heterodimer with RFX family members X2, X3, and X5, but not with X4. This protein binds to the X-boxes of MHC class II genes and is essential for their expression. Also, it can bind to an inverted repeat that is required for expression of hepatitis B virus genes. [provided by RefSeq, Jul 2008] (NCBI Entrez Gene Database, 5989)

Genes (14):
ITGAL, RFX5, PNRC1, ID2, MAPK8, CD70, MAP1A, RFX3, TFAP4, PTPN6, SUV39H1, RFX1, TGFB2, FGF1
